Organism: Macaca mulatta
Source: Gene Ontology annotations
Aspect: molecular function
Evidence codes: IBA biological aspect of ancestor; IEA electronic annotation

Genes annotated directly (1):
- MYL3 (myosin light chain 3): enables, IBA

Genes annotated directly: enables, IEA (84):
KIF22, KIF16B, MYO1E, F6PM91, MYO15B, KIF6, MYO7B, KIF26A, KIF9, MYO9B, MYO1D, KIFC3, KIF17, KIF1A, KIF4B, MYO3A, MYH16, MYO1A, MYH1, MYH11, KIF18B, MYH9, KIF13B, MYH14, MYH7B,
KIF14, KIF1B, MYO1H, KIF2C, KIF20B, MYO6, KIF5B, KIF5A, MYO10, KIF25, KIF21B, KIF7, MYO5C, MYH13, KIF2B, KIF26B, MYO1F, GPR88, MYO15A, MYO9A, CENPE, KIF11, MYO18B, MYO5A, MYO5B,
MYO3B, KIF13A, MYO18A, KIFC2, MYO16, MYH10, MYO1G, LOC719690, KIF4A, KIF27, KIF2A, MYH4, KIF3C, KIF5C, MYO19, MYO1C, MYO7A, KIFC1, STARD9, KIF18A, MYH15, KIF19, KIF24, KIF20A, KIF3B,
MYH6, KIF21A, KIF3A, KIF1C, KIF15, KIF23, KIF12, MYO1B, MYH3

Further genes annotated to more specific terms (20):
A0A5F8AER7, ACTC1, DNAH1, DNAH10, DNAH2, DNAH3, DNAH5, DNAH6, DNAH7, DNAH8, DNAH9, DNAI2, DNHD1, DYNC1H1, DYNC2H1, LOC697761, LOC710137, MYL1, MYL6, MYL6B

GO term: cytoskeletal motor activity
Generation of force resulting in movement, for example along a microfilament or microtubule, or in torque resulting in membrane scission or rotation of a flagellum. The energy required is obtained either from the hydrolysis of a nucleoside triphosphate or by an electrochemical proton gradient (proton-motive force).
Identifier: GO:0003774
Parent terms: is a molecular_function
Child terms with annotated genes: microfilament motor activity (40); microtubule motor activity (57)
